# eisosome

Organism: Aspergillus nidulans FGSC A4
Source: Gene Ontology annotations
Aspect: cellular component
Evidence codes: IBA biological aspect of ancestor; IDA direct assay

A cell part that is composed of the eisosome membrane or MCC domain, a furrow-like plasma membrane sub-domain and associated integral transmembrane proteins, and the proteins (eisosome filaments) that form a scaffolding lattice on the cytoplasmic face. Eisosomes broadly affect overall plasma membrane organization.

Genes annotated directly (5):
- ANIA_05764 (uncharacterized protein): is active in, IBA
- ANIA_04615 (protein surG): is active in, IBA
- ANIA_05217 (lipid-binding protein pilA): located in, IDA PMID:20693301; IDA PMID:26468899
- ANIA_08422 (MARVEL domain-containing protein): is active in, IBA
- ANIA_07683 (MARVEL domain-containing protein): is active in, IBA | located in, IDA PMID:26468899

Further genes annotated to more specific terms (1):
ANIA_03931

Identifier: GO:0032126
Parent terms: is a cellular anatomical structure
Child terms with annotated genes: eisosome filament (2)
